# Adenocarcinoma (part 2 of 2)

Organism: Homo sapiens
Source: Harmonizome dataset CTD Gene-Disease Associations
Set type: disease
Association: gene-disease associations by manual literature curation
Measurement: association by literature curation

A type of carcinoma derived from glandular tissue or in which tumor cells form recognizable glandular structures.. A malignant epithelial tumor with a glandular organization. (Experimental Factor Ontology, EFO_0000228)

Genes, continued:
KCNK6, MRPL39, POLDIP2, ANGEL2, TAFA5, POLL, BOLA1, CBR3, CFL1, CA3, NCOR2, USP2, COX6C, SLC47A1, CUX1, FOXP2, PSMA7, TMEM158, SDHB, ANGPTL2, TIPIN, TAF1D, ATP6V1B2, COX6B1, MYH11,
NDUFAB1, OCLN, ADRB1, DMRT1, MXRA7, TRAK1, DSE, PDAP1, ATRNL1, NODAL, AP3M2, IRAG2, HDAC9, TCEA2, PEG10, BAG5, MT1M, POPDC3, SPIN4, HSPBAP1, CHD1L, GRPEL2, COQ7, AIG1, EIF2A,
HACD1, SRP9, DDIAS, KRT80, BLCAP, PDXK, KCNN4, CAMK2D, IL13RA1, SLC16A6, PSMC4, AKR1D1, TMPRSS2, N4BP2L1, CD53, FOXP3, RARRES2, TPMT, UBE2H, ADAMTS5, OAS1, MBD1, PRKCI, PHIP, CFTR,
PRDX6, TRADD, SLC16A3, PAICS, DIO1, NTS, LSAMP, USP12, FTO, MTMR2, COXFA4L3, FCHO2, FBXW2, ORAI3, PRPF38A, SIPA1L2, CBLL1, NUS1, HNRNPD, SCRN1, FIS1, AP3M1, RNF34, ECHDC3, FOLR2,
DNER, AKAP10, ADAMTS2, PMPCB, MEOX1, STMN2, EFNB3, PPP3CB, ILF3, PLEKHF1, GNA12, SPTLC2, CCNH, PYGB, SLC38A4, PZP, SUMO1, TOPBP1, SPC24, EPHA2, ITGB5, CALB1, NUF2, POLB, KYNU,
HADHB, SRSF1, AKAP9, NGFR, CD83, GRIN2A, SLC22A1, CCL11, PEBP1, PSMA4, CYP27B1, UBE2I, FOXA2, HNF1A, SERPING1, SLC25A37, DACT1, LTBR, CDK5R1, CSE1L, TRIM16, LY86, CLGN, ELOVL3, SLURP1,
ZNF202, COMMD6, UBXN2A, CRH, MAP1A, EPHA7, MRPL19, NRIP3, SKI, DCAF8, REST, MAMDC2, NMT1, GNA11, CUX2, GIT2, MAGED1, MTAP, NDUFA1, SNAP29, CRLS1, SRSF7, TM6SF1, MBD4, AP2M1,
CERT1, PHLDB2, ADI1, LAP3, DSTN, RNF144B, CYP26B1, CIDEA, OSMR, GNAI2, PTPRC, BDKRB1, NKAIN1, HLA-F, MIR29A, KCTD20, TMEM205, MRPL40, HS3ST3B1, LANCL2, TMC6, U2SURP, ENOPH1, THUMPD1, RAB11FIP2,
GTF2E2, PTHLH, P2RX4, GRINA, NOG, CYP8B1, SCGB1A1, EI24, BCR, HEPH, RPS6KA2, CPT1B, RHOQ, GLS2, NKX3-1, PNPLA3, CYC1, ELOVL2, BGLAP, AHRR, SERPINF1, HAS2, AVPR1A, GCNT1, GFM1,
IL13, BCO1, CD5L, TMCC1, GABRP, PCF11, AGPAT4, TTF2, NPEPPS, APLP1, EZH1, SLC39A11, EIF1AX, ERC2, WLS, RYBP, BACE2, TRIAP1, PPP1R15B, SAA4, PGRMC2, GPHN, PRRC2C, CCNE2, PFN2,
RGCC, ADAM9, RPL3, SLC13A2, ATP5IF1, NABP1, KNSTRN, ABCF1, NME4, IMPDH2, SERTAD1, IDO1, VAT1, SEMA3C, PPP2R2B, CFH, NR4A2, GNAS, SLC22A8, NR1D1, SLC25A20, PPP2CA, ART5, MPDU1, PDSS1,
ADSS2, ACTN2, SOSTDC1, THYN1, ADSS1, GART, MIR10B, CLIC1, CAVIN3, FCF1, CHMP2A, TTYH2, FAM120B, MAPK11, SP100, SBK1, RARRES1, CTTN, SGCB, RHEB, COTL1, CACYBP, PNOC, LARP6, RAB26,
TNS3, IGF2BP3, PNKD, HAUS8, GFI1, MFAP2, FABP6, FASTKD4, MADD, BMF, ABCC9, RAD23A, CFHR1, NDUFS2, PRKAG2, MYH14, SLC45A3, APOBEC1, NAIP, HS2ST1, SPATA20, RPS7, ACYP2, GTF2B, ASPNAT,
FZR1, REN, SLC22A24, GRIA3, COL11A1, NEDD4L, ZNF32, MIR363, IFNGR1, SPRR2B, PSMB6, IFI44, ALDH18A1, AK3, P4HB, COL8A1, IDH1, ESRRG, COL7A1, MTHFD1, RPL10, HNRNPDL, RPS3, ADIPOR1, AUTS2,
TRERF1, LIMK2, DIDO1, LGALS4, KHDRBS1, GASK1B, RRAGD, BBS4, PGLYRP1, FRK, KLK6, FJX1, MANEA, GALR2, AGTRAP, PPP2R5E, SEM1, TXN2, OSGIN1, PNPLA2, PDK4, THRB, ACSS2, TNFRSF25, HNRNPK,
AGRN, SLC7A7, TSC1, RPS3A, EPS8, SULT1A3, DDIT4L, KDELR3, ABCC8, DUSP8, TNNC1, WAPL, ZNF367, FBXL3, DDX4, CD8B, PTPN9, MYOZ2, ASMTL, SETD7, ANKH, CNOT6L, SYNGR3, ETNK2, OSBPL5,
MLXIP, BBS7, FAP, CREB3L4, OVOL1, TMPRSS6, TMOD4, LOX, ACACB, HK1, RBL1, CNR1, ANAPC1, PRTN3, DOCK9, SALL1, MEN1, HCRT, PALMD, CLK4, PDCD2, TRIM22, DLG5, PURA, CD302,
NUMA1, BORA, ETV6, TSC22D2, PLEKHB1, IFNAR2, TREM2, NELL2, FA2H, SMOC1, NEO1, FAR1, ACP1, GLI3, FH, NPC1, RIPK1, NOTCH2, LY96, ABCG8, OGA, ACADS, FBLN5, CMBL, HMGA1,
NNT, SCARB2, SOX18, ALOX12, PTMS, TBL1XR1, NR1D2, MAT2A, AGTR2, VASP, SMPD1, NPY1R, HSD17B6, TIMELESS, LAPTM5, NEDD4, GM2A, MTCH2, EOMES, ACSS1, KLHL14, IFI35, TMTC2, ITGB7, MIR150,
SEC14L1, THNSL2, SH3BGRL, TM7SF3, SWAP70, OGFRL1, PHC2, WASHC3, TBPL1, CSPG4, CSF3R, FGF13, CAPZB, DNAJB5, MIR27B, MMP15, CLN8, OGFOD1, EMC9, TENM3, SPPL2A, NMU, SBF2, CDK10, GPAA1,
MTA3, TDRD3, REPS1, NEAT1, MN1, MUTYH, ADCYAP1R1, COX7A2, RPS11, RPS16, SNX25, NHLRC2, C1QTNF6, SASH1, RBM43, TOX3, TINAG, NSMCE4A, PANK1, USP4, PTCHD4, DRG1, CNFN, BIRC7, LRCH3,
PYGL, EGLN3, LEF1, DECR1, COL2A1, SERINC3, INHA, CAV2, MMP8, TTC3, ATF1, COL4A2, LIPG, CCNL1, HEY1, FGG, CDO1, PDE5A, WNT2, RASA3, JARID2, FERMT2, MALT1, NEK4, PRP4K,
GMDS, MFN2, DLG4, EHBP1, PLXDC2, RBBP7, MBD2, MT-CYB, SEPHS1, VASN, ASRGL1, CXCR2, AQP4, SLC13A3, H19, FZD2, CACNA1C, KCNJ8, APLN, SMARCA4, CS, NADK2, ETFRF1, ERCC8, MIR34C,
CERS6, UTP3, CBFA2T3, FAM171B, WRN, SLFN5, RRP15, DLX4, P3H3, HINT2, EPM2AIP1, CHRD, GDF3, BRMS1, PDS5B, CD40, SYP, POU5F1, MEF2C, PTPN12, ETHE1, G3BP1, MEIS2, LHX2, VAV2,
FXR1, EPHA4, PKIA, NUP155, ARHGAP26, TBK1, PCYT1A, PPFIBP1, PMS2, MAP3K4, TLN2, PALS2, EVL, SLC3A1, FCGRT, ESPN, TIAM1, TENT5C, RPL41, GTF2I, PIM3, SLC23A2, PRODH, KPNB1, H2AC6,
CELF2, CHORDC1, PGRMC1, METAP2, CCNA1, APOC3, DCAF4, ZWINT, ADIRF, BRAF, IL6R, PTH2R, EIF1B, DENND2A, ABHD17B, PRAP1, STAP1, KLRC2, KCNC4, MAOB, CALM3, PSMD12, PRKACB, SERPIND1, LOXL1,
RHOC, CEP55, CNN3, FOXQ1, EIF4A2, SUCNR1, RGS13, CCDC50, SETMAR, MECR, IFI16, PAQR8, CIB1, PRPF18, EFS, TP53TG1, MRPL24, EIF1AY, RASSF7, RRP12, DDX27, SUSD4, HAUS4, CALN1, RCHY1,
ATP11C, GRHL3, SF3B3, MRPL2, CIAPIN1, UACA, UBXN1, LTV1, AIMP2, TSPAN1, OPA1, INPP1, TOMM40, NHERF2, CPM, NPAS2, JMJD1C, EFEMP2, CLEC2D, ACAD9, FNBP1L, LGR5, GPI, FILIP1L, SCG5,
ENAH, NFE2L3, CISD1, BCKDHA, CD70, ABHD14B, PDCD6IP, ME3, EHD1, FGB, NEFH, AKR7A3, EGLN1, LOXL2, PLS3, MED1, TPO, GAD1, IVL, CRYZ, GOT2, AGER, ATRX, SYT1, BEX3,
RPS24, RPL8, HLA-C, NUP88, SEC31A, PMS1, PLA2G1B, ANK1, SYNGR1, MPZ, PARP14, MPST, MT-CO3, GPX7, FAM13A, CHAT, GATM, SNAI1, GATA4, RFC4, IHH, SLC25A25, SAA3P, ZFP36L2, MX2,
SELENOW, WDR19, KCMF1, MIR155, DHX15, MYF5, CLP1, TM9SF2, LPAR6, MICA, HACD4, NDUFB7, TP53INP2, UGGT2, MRPL20, PRSS35, MIR20B, RAB2A, NIBAN2, PRELP, USP25, PKDCC, SEC61G, E2F6, FAM168A,
PTP4A2, VASH1, TMEM38B, DNMBP, RNF144A, DOK2, PPP2R2C, CSGALNACT1, IKBIP, LDB2, ARID1B, IL5, F10, KIF11, HNRNPL, SECTM1, WNT16, ASAP2, NPAT, EPYC, LOXL3, SDK1, DPY19L3, SLC61A1, BRIX1,
CFI, ADAM19, CHKA, PREP, ENTPD2, CDH11, STBD1, CIDEC, PRRX1, MGAT2, SLIT3, CENPN, CENPM, RYR2, ADCYAP1, MAP2K7, TRA2A, AMD1, FBXO9, LBR, CXXC5, TENT5A, COLEC12, ESPL1, NSDHL,
GAS2, COX8A, FTL, SLC7A2, FHIT, GAD2, SOX17, POLD1, SLC10A1, DENND2D, DYNLT3, EED, CAMTA1, CLIC6, GTF2F1, STAB2, MRM3, PRUNE1, ERP27, NSG1, LANCL1, PSEN1, OSBPL10, FBXL4, MLF2,
DNAJA3, TBC1D8B, FERMT1, COX11, VEZF1, WTAP, TNNT3, ANKRD22, XPNPEP1, MEP1B, E2F4, NDUFA10, CDC37L1, PRSS12, MIS18BP1, CCR5, RBMS3, MLX, PNLIPRP1, NUCKS1, SERPINB8, LYZ, ENDOD1, PIAS1, XPO1,
TAX1BP3, DYNC1H1, CAPNS1, RPS15A, ATP6AP2, STXBP1, C1QC, PEA15, CALCRL, CTNND1, MMP11, ASGR1, ADRM1, CD93, SLC25A13, SLC6A3, RELB, NQO2, NTRK1, IDH3A, PODXL, EIF2AK3, YBX3, LRP5, F12,
PNN, BRD2, CAV3, RALA, TRAF3, TRAF5, GNAO1, CTNNAL1, INA, CAMP, GNL3, SERP1, AACS, GJA4, MYBL1, CRYM, AKAP1, S1PR3, ZNF692, ABCC13, ORM2, PRSS8, TBXAS1, ACSL5, SPINK4,
MIR23A, MT-ND6, OCIAD1, FOXE1, KRTCAP3, DKKL1, MIR182, TASP1, SLC9B2, SNRNP48, EMC6, COL26A1, SPOCD1, NAGPA, MIR25, BEX4, OSR1, CD27, BLOC1S6, CHIC2, LIAS, TMEFF1, DNAJC15, EMX2, DGCR8,
PSMD5, ABCA12, MYCL, AHSA2P, ANGPTL6, DDX50, PLS1, SPDEF, CENPQ, NDUFB5, MTHFD2L, ABCA3, DBNL, SENP6, DNTTIP1, NUDT5, RAB1A, BPGM, CEP68, RCOR1, EIF2B3, SPSB2, TLE2, SERTAD4, SAT2,
CREBZF, THOC2, ELOA, DUSP13B, HBG1, IL7, ACTN4, SCN1B, PDPN, MLXIPL, RANGAP1, RPS20, SLC6A12, NEK6, CD82, PGM3, ASCL1, KIF1A, FLOT1, S100A1, MOGAT1, MPEG1, YARS1, NDRG4, PAK2,
MYO6, NUP58, ARPC2, HIVEP2, CYP39A1, RAB30, GRIN2B, NFKBIB, ERCC4, CSRP1, CCK, ABI2, ADCY1, SLC7A6, SIPA1L1, SREK1, HOXA9, EPHA3, LIN7B, CBX6, FBXO31, LAD1, LRATD2, TIGAR, CD84,
CIB2, RNF146, ANGPTL3, IGF2BP2, MEIG1, NDUFB9, NDUFB4, ARHGEF26, KDM5A, CHD1, CDK19, CDK12, SPRR1B, RBM4, NR2C2, LRPPRC, SLC25A45, PRMT7, GUK1, REG3G, WDR33, BICD2, HLA-DRA, ARID4A, ORC6,
RSU1, MYH2, NIN, FKBP1B, STRA6, TMED2, EEF1D, F13A1, AGPAT3, PPP1R3B, MYL2, HLA-DRB1, GMFB, SARDH, CCT7, CABLES1, MERTK, MAP1LC3A, ESM1, SLC41A2, BST2, HJURP, PROX1, SMPD3, PAM,
PRKG1, FABP2, NRAS, CES3, PTPRF, TMEM69, DZIP1, SGCE, ZDHHC11, CAPSL, TRAPPC3, DNTT, PARN, TNFRSF10C, KCNK15, GALC, PPP4R2, HIC2, MRPL27, TSFM, RBM6, PSENEN, TM4SF5, E4F1, HMGXB4,
VIT, CNOT1, PDIK1L, CNNM4, IL11, ABCG1, DLX2, RASL11B, RAD54L, SSR3, TSLP, TIMM10B, TFDP2, MID1IP1, DDX21, WWTR1, MARCKSL1, SPINK1, SLC26A2, ALDH4A1, ACOT7, TNFRSF11A, PSPH, PVR, ADH4,
PPARGC1B, SAA1, CHFR, PUS3, VPS13B, CDC42EP2, EBPL, CCNDBP1, GNL3L, TDP1, SLC6A14, STK38L, FNDC5, PAG1, GNG4, HSF2, ZKSCAN1, SLC24A3, PDE8A, SCIN, TENM2, CDK13, AGFG1, SHB, SNRNP25,
VAMP5, ELMO1, TRIM13, TNFSF13B, MBD3, DEPDC7, CLSTN1, TBC1D1, DYSF, TSPAN2, PES1, MUSTN1, SP110, TGIF2, SLC22A6, FGFR2, TGM1, CD69, PDGFC, RPL5, KRT15, MAPK12, PFKFB4, TNFSF4, ETV4,
C1R, GNG11, SMO, RABGAP1L, PRKAB1, CDH3, PPM1B, IL17A, CWH43, CST4, C1orf53, TPRG1L, SPRR2E, FGFR4, SLC6A8, NFIA, ITGAE, CPEB1, FCER1A, PLCD4, INSM1, NTN4, MRPL13, PCBP4, RPS26,
UBE2G1, ITM2C, WDR45, PTGES3, RCOR2, EHF, TTLL12, CLK3, HLA-E, IRF2BP2, SH3YL1, SLC25A24, NUMB, PRKX, MASTL, ECHDC2, TCEAL8, GDE1, GNG12, CPSF6, UBE2A, EIF6, VAMP4, NOD1, RCL1,
BABAM2, NETO2, RNF213, GOLGA2, TANC1, RAB15, MIR200B, LYSMD2, SSBP2, TRMT1, TOX, ZMPSTE24, STRN3, MOSPD1, PHF14, ADORA1, MIR193A, PHF23, USP6NL, UBQLN4, EPB41L4A, RFX7, FBXO33, PIP4K2C, GALNT4,
LEFTY2, LIN37, SLC25A44, MIR518C, ZNF503, HBA2, TXLNA, ZBTB18, RIF1, TMEM37, CHCHD7, HS6ST1, PRKD3, TBC1D19, SULF1, GULP1, DMAC2L, ATP5F1E, LAMP1, HACL1, SLC22A9, DAXX, KLKB1, CCT6A, VPS8,
GULOP, CACNA1A, UGP2, CDH5, MYT1L, RPS15, SLC16A5, IRF6, PELI1, SEPHS2, PHF13, EFNB1, PRR14L, RND1, CD47, MIF, VGF, MRPS6, FANCA, BBOX1, HCK, RORC, NNMT, DPYSL4, STX3,
PLPP1, TRPV6, PSMC1, SPARCL1, NCAPD2, RPN2, PHACTR2, FANCL, UBA2, CHCHD3, MRPL18, AP2B1, PNPO, XIST, OS9, TMED3, AHCTF1, METRN, MTFR1, STAMBPL1, RSL1D1, ARPC4, AKTIP, NCAM1, SYTL2,
FOXO4, COPB2, HRG, CDK14, COXFA4, ARSA, NAGK, PEX13, OSR2, HOMER1, TCP11L2, SEMA3A, ST3GAL2, ATF7IP, POLG2, MT3, HSPA1L, HMOX2, LTB, ALDH3A1, SLC5A5, LAMP3, RIOK3, SGO1, FGL2,
PLCB4, HSDL2, CYP21A2, CHST7, LRRC28, RNF126, WNT7B, TADA2A, SMAGP, ZBED3, PRKAR1B, KLHL26, XPO4, MCMBP, PPP4R3A, ELMO3, RGS7BP, YOD1, UPK3A, ATG2B, TENT2, RER1, SMTNL2, NPVF, IGSF6,
CGRRF1, TLN1, TOR1B, N4BP1, SLC25A19, PDE9A, PCBP1, GCA, FKBP10, SPART, GLTP, EPRS1, IMPACT, PITPNA, IPO5, UCHL5, SP4, LPGAT1, ACIN1, SNX5, DYRK1A, ARAP2, ATP9A, TLE3, PI4K2B,
CNR2, LRP1, SEC61A1, RASA1, RASGRP1, RPS27, PINK1, FUT8, ETFA, POLA2, GLI2, NR0B1, HIVEP1, SOAT1, DNAJA1, NOTCH2NLA, MIR378A, SIT1, PRND, STOML1, FBXW4, RANBP3, SPRR2G, CPEB3, CFP,
HLA-A, BCL2L13, MYADM, H2AZ2, HSPB3, PRPF8, RPRM, BAG4, AGO2, PPFIBP2, REEP3, GREM1, FAF1, SNX16, ZFR, RUVBL2, UBA7, CAMK1D, CCT8, TFB1M, GABRA5, SLC15A4, EPC1, RAB14, SEC23A,
SEC23B, MOCS1, HEATR1, YES1, HECA, RNF14, MBNL3, WASL, FAABTP, RERG, HEBP1, RPS27A, KAT6B, PIP5K1B, APH1B, CD2AP, PPIA, SLC11A2, CCNJ, ATXN7, PCSK7, DIAPH2, ALG3, CTSV, SAMD9,
NADSYN1, MRPL11, GRIN3B, CUZD1, RAB22A, CNOT12, SECISBP2L, EIF4E3, LRRFIP2, SLIT1, TIMM8A, NUDT15, KCNE4, HBS1L, SNX2, MSC, SLC16A14, RBM18, TMEM144, TIMM17B, RALGPS1, ARPC3, TMPRSS4, RUNX2, FGF21,
SLC22A2, AQP7, KRT14, GSK3A, DLG1, POLG, GK, PER3, SRSF5, CARS1, CDK7, CASP10, PRKAR2B, GCHFR, YWHAH, FZD7, CHRNA4, HLA-DQB1, PCSK2, SAR1A, ABI1, XRCC2, KCTD15, SLC25A36, DAAM1,
RFC1, RPL9, KRT16, SLC27A3, BLVRA, RHBDF1, ATL2, GALNT7, EPSTI1, ATOX1, PABPN1, SDC3, NPDC1, PEG3, RHPN2, CA4, AGTPBP1, SGPP1, RFK, SEPTIN4, PCOLCE2, PTP4A3, TRIOBP, TSPAN5, GTF2IRD1,
PENK, CIRBP, PDX1, SLC5A3, ACSL6, HLA-B, MT1H, ETFB, PSMC3, LASP1, NAB2, GSTM4, DNAJC3, PLA2G2D, SERF2, PPIG, ABCB7, UGT2B15, MIR183, EVA1B, MIR34B, MYL12B, DLG2, MMRN1, FBXW5,
COA7, PDE6D, SPSB3, BTBD3, RMND1, DOCK1, SNAPC3, DMTN, DAZAP1, SCLT1, RIOK1, CRYBG2, IRX2, FAM81A, SUGP2, DHX33, GORASP2, PPP1R8, NUDT6, PAX7, PTGR3, ATXN2, RTN2, AMN1, UBAP2,
PLCXD2, MAPKAP1, CNTFR, MMD2, CTDSPL2, KDM1A, SCHIP1, HOXA5, PKD2, ATP5ME, RAD21, FGF5, ITIH5, SLC44A4, KCNAB1, CDS1, MSH3, SRPK1, SETBP1, SFRP4, RNF128, EXOSC4, TLCD1, GPRC5C, RBX1,
NPR2, CNDP2, BMAL2, EIF4G3, DSG2, MATK, NECTIN2, MORF4L2, SH2B3, MKLN1, RPL24, PDHA1, HNMT, ALDH5A1, RFC5, CSAD, ANKRD37, UBB, SGMS1, FBN2, CAD, TREX1, LIPA, MYH9, SLC2A5,
CD80, HSD3B2, ZNF232, CXCR6, MIR663A, PLAC1, SNHG15, MIR106B, DRG2, PNMA8A, IFI27L2, HOXC13, UTP23, KLK1, GLDC, GRB14, PCDH7, CCL1, BMPR2, TYK2, ARL6IP1, FOXD1, TNFRSF14, CIDEB, GJC1,
PLCG2, RGS17, BRD8, DDX1, ABCD2, DNAJB2, GEMIN4, BSPRY, LZTFL1, FLI1, ATP1B2, RPLP1, RBPJ, SIX1, SNRPB, DDX46, RPS14, TLE1, SERTAD2, MOCOS, TSEN2, FAIM, USP3, APOA4, LCAT,
RBL2, REG3A, RMI2, PACRG, SKA2, MACROH2A2, MIR15B, PTGR2, DCAF5, PLRG1, HYLS1, TMEM54, PRPF3, PRPF6, PUM2, EVC, THEM4, GEMIN2, AP3S2, PIEZO1, ISCU, B3GALNT2, RPL38, MIR146B, SRP19,
LSM7, FBXL7, CD6, COL4A4, SEMA3F, ARHGAP19, RAB34, USP48, RGMB, CWC27, VGLL4, ELAC2, ARL2BP, ADAM2, LEPROT, EIF3F, ABI3BP, NAPB, MTERF3, G3BP2, ABHD15, FKBP7, KYAT1, RGS3, MT1F,
GPAT3, PRDX5, RAC2, IL2RB, TP73, RETSAT, PALLD, VDAC2, PDE4D, ACOT1, ATP5F1C, CDC37, NMI, WNT7A, ZFPM1, RAD51B, BCL6B, SRRM2, UBFD1, CYP46A1, PAIP1, TCF7, RETREG1, PIPOX, JDP2,
PLXNB2, EML2, EHD4, SCG2, FRMD6, MICAL2, DTX4, SEPTIN11, RLIM, HMBS, CDH13, LCP1, CAST, TRAF6, VKORC1, RPL13, PTN, HPSE, PTPN1, PDK2, SPDL1, FLNA, PSMD1, NOCT, MRM2,
AKR1C4, PSME1, KL, UNC50, QPCT, SSX2IP, NKIRAS1, CTSZ, PLD3, PPID, CFDP1, FGR, NEIL2, MSRA, CHCHD10, IMMP2L, SH3GLB2, TMED5, ISY1, RSBN1, LRRC47, DTWD1, ROR1, TAF5, CALML4,
TRIM28, KANK2, ADM2, REEP5, IGDCC4, TMSB15A, ZC2HC1A, ZNF395, POGLUT2, XPO5, HOXB2, FLT4, RNF4, ANKRD11, SEC24D, TMEM140, SMURF2, SERPINF2, SHISA2, MYCT1, ESRRB, CPT1C, HYAL2, WFS1, TPBG,
PGAM2, RBM12, IFT27, RNASEH1, TLE4, CDK8, GPATCH4, HDGFL3, FAU, SCN7A, ARMC10, SMC5, CARM1, TMEM40, TMEM106A, MGAT4B, C1GALT1, HAT1, HAO1, CMTM8, MAN2B2, RBPMS2, CYSTM1, AFMID, DAB2IP,
FIP1L1, HYI, PPM1J, POMGNT1, MUCL1, ZNF552, ABCC11, EXOSC10, NAF1, AUNIP, PROC, CA5B, MIR342, ZNF532, MED31, EIF3G, RAPGEFL1, HEXD, COX18, BORCS5, KHNYN, NUP42, FECH, AS3MT, SIK1,
BCAR1, CAMK4, SPRY2, EIF2S1, MSMB, COL14A1, FAM111A, HDGF, PCM1, CTCF, MRPS18B, DNAJC10, AMIGO2, LRIG1, FARSB, COX15, TDRD7, KCNB1, NDUFS3, E2F5, FURIN, CNTN1, SH3BP5, KIF5B, BCL11A,
GPX4, DYNLL1, RACK1, H3-3B, SLC37A4, SRSF2, E2F2, SAP30, FXR2, KIF21A, MAN1A1, CNPY2, CCDC51, NIPSNAP2, ACTR1A, MGAT3, LARP4B, RAC3, KLRK1, NSMAF, RHBDL2, CPNE1, LIPC, LCMT2, SMCHD1,
ROPN1L, PDSS2, LRRN1, ZNF652, CRHBP, UBAC1, TPCN1, COMP, FIBIN, RFLNB, POLR3G, HOOK1, CEP350, CERS4, AKIRIN2, RASGEF1B, MAPK15, MRTO4, MAEA, GABPB2, NLRP12, MAP4K2, FILIP1, RIOK2, RASIP1,
ERC1, HYCC1, RAB25, TENT5B, SERPINA12, QTRT1, ARHGEF5, CDH6, FMNL2, MED27, PIGC, TSSC4, ANKHD1, IRAG1, FIBP, TAF12, ZMYM2, CLDN14, NDUFS4, RSRC2, RBM25, EFHD2, PKIB, CSRNP1, MAN2A1,
SLC14A1, CHN2, ACSM3, STAG2, MLEC, NME7, AKT3, CHRNE, RHOBTB3, RTKN, MYO5B, CAVIN1, OGT, ATG5, ITGA4, MAP1B, CSNK1A1, ADAM10, CPN1, PRPH, LIMCH1, PSMD8, CPOX, GALNT1, MYO1E,
DTNA, H2BC4, HEXA, NEU1, PRKAB2, PPP1R1A, ACVR1C, HGD, HIBCH, KLF11, SNRK, TFF2, USP1, TFAP4, KYAT3, TUBA1C, CAPZA2, PLA2G4C, TRIM23, PUM1, LCP2, KCTD3, CHRDL1, CREB3, MAP3K2,
SETD6, RAD52, IKZF2, LARP4, SMS, KLHL28, TCIM, PNPT1, SCAND1, PLEKHG3, DYM, STUB1, PARVB, PI4KB, SLC8B1, CHST1, ERGIC2, SGSM3, ATP10A, B4GALNT1, HSPA14, SCFD2, TP53BP1, SOWAHC, MANSC1,
EPDR1, ADAM22, PUS7, MIR27A, NLRP5, RDH16, CD180, PGGT1B, DERL2, ADAT2, MIR191, SIRT5, BLZF1, DPAGT1, ZNF200, MIR144, PRSS16, EID3, PAK1IP1, ARPC5, VCPIP1, HSH2D, MIR23B, UPK1A, WDR17,
NTF3, GPN3, DDI2, MIR376C, SPAG6, ALOX12P2, CRYGS, TRIM41, RSPO2, ZNF462, MLANA, HCP5, MGAT4A, LIN9, PHF12, CHSY3, GTSE1, FOXP1, DLD, ASF1B, EEF2K, C5, ADRB3, MRPL12, CRHR2,
NMT2, PDE2A, NEUROD1, CENPI, ABCA5, PMVK, POLQ, NDUFA5, NAB1, MCF2L, KLF12, PCP4L1, SRPK2, DNAJC12, NOP58, GTPBP2, FETUB, PRICKLE1, RALGDS, CXCL16, SLC18A2, FKBP1A, PCSK9, CDCA2, DCLK1,
AHCY, AOC1, IER2, PIK3CD, CCR7, HAL, VAV1, KIF3B, CCL21, UNC5C, ILF2, DONSON, RDM1, ADAP2, GTF2H2, RABGEF1, CHST11, RNF125, CERK, NEDD1, RPS25, WDR5, CBX2, SYNM, TMCC3,
RNF19A, PDCD11, GNPTAB, UQCRQ, GRWD1, LETM1, DBNDD2, EYA3, SETD4, NKD2, HACD2, CAB39L, SPEN, PPP2R3A, LEFTY1, CACNB4, SUSD3, ARHGEF17, CLPTM1, HECTD1, AP1M2, FAM3C, CLSTN2, THRAP3, GLYAT,
HOMER3, VANGL2, ARFGAP2, ATP6V1H, SRPX2, RAB11FIP1, DMXL2, ADAR, PRR13, MRPL33, MYOCD, ARL8B, TMEM106C, NR1H4, ATP7B, PLG, ERCC6, ITGB8, NOX1, STARD4, ACAN, CASK, ATP5MC3, IKBKE, ALDH7A1,
CUL3, GATA2, DAP3, BRIP1, S100A13, RUNX1T1, ABHD5, POLE, HIBADH, GPLD1, OGN, SMOC2, CLTB, POLR2A, ST3GAL6, FRY, MAGEA6, HAVCR1, MAGEA12, GDNF, PTK2B, SEC31B, MIR127, HHIPL2, PC,
PDCD1LG2, DHRS4, TRPC6, SLC6A9, HHEX, ZNF703, ANGPT4, ERH, SFSWAP, CYP2A7, PRDM4, MRPL48, ROM1, UBTD1, SNX18, METTL18, HCST, SCAF8, EDA, LYRM2, MRPL36, ASB5, PHACTR3, RAB33A, ELP5,
ZBTB35, TLCD2, WRAP53, ADAMTSL1, NAA16, THAP2, DOK7, TREX2, ELOVL4, EDARADD, GPC3, AP1S1, NECTIN3, KNTC1, CARHSP1, CBX3, UBQLN1, RABGGTB, EDN2, GRK3, NTSR1, TPR, NCEH1, VAMP8, TEF,
ARHGEF3, IRF3, SLC12A1, RBMS1, THBS4, CXCL13, NGLY1, SKA3, PPP1R13B, MOS, PRUNE2, MAP3K20, TP53I11, BPNT2, LIN7C, KRT6A, MRPS18A, HEG1, APBA3, HSPB2, RIOX2, PIAS3, EIF3I, DKK2, ORMDL3,
POLE4, MIR200C, GOLIM4, DR1, TPCN2, RPGR, PCGF5, ATP8B2, CACNB2, OSBPL2, OTULINL, BTK, ARHGEF1, CETN2, LRP10, NAAA, TMEM38A, NHSL1, PRR16, STK24, SH3BP4, SUMO3, CAPN7, GRAMD2B, NRAP,
UBE2E2, MTTP, NEIL3, SLC12A4, CALB2, SMAD6, HILPDA, REEP6, PRKAR1A, PSEN2, PPRC1, DNAJA4, CHGA, NUDT1, ADHFE1, H1-10, HLF, PSMA6, RNPEP, DPP7, FGFR3, AGTR1, GNAI1, ASTN2, CDK2AP1,
NRM, ZC3H13, BRD4, RAP1B, SMYD2, ARHGAP45, CSPP1, TNFRSF10D, ATP6V0B, EPPK1, POPDC2, INTS7, IGHM, GANAB, RAB21, PNRC2, NT5C2, OSBPL8, MARCHF7, BLMH, PRRG4, FPGS, LRRC8C, MTMR7, NLN,
PRG4, STX12, GBP6, MARK3, CREB3L2, OTUB2, MORC3, GNB4, CLASP2, LGI1, CORO1B, LMO2, PID1, BATF3, PAN2, ST6GALNAC4, GATD3

Link: http://ctdbase.org/detail.go?type=disease&acc=MESH:D000230
